Organism: Homo sapiens
Source: DisGeNET, all sources
Class: Disease or Syndrome

Score 0.3 or more (6):
- COL2A1 (collagen type II alpha 1 chain)
- COL11A2 (collagen type XI alpha 2 chain)
- EDN1 (endothelin 1)
- FGF14 (fibroblast growth factor 14)
- GATA2 (GATA binding protein 2)
- NPPC (natriuretic peptide C)

Score below 0.1, mostly text-mined (2):
- ACAN (aggrecan)
- CXCL8 (C-X-C motif chemokine ligand 8)

Disease: Chondromalacia
UMLS: C0085700
